Organism: Gallus gallus
Source: Gene Ontology annotations
Aspect: biological process
Evidence codes: IEA electronic annotation

Genes annotated directly: involved in, IEA (4):
A0A8V0YYM3 EPHA2 GATA6 TBC1D7

Further genes annotated to more specific terms (222):
A0A8V0XH48, A0A8V0YHD2, A0A8V0YHH6, A0A8V0ZRX3, ACAP2, ACVR1B, ACVR1C, ACVR2A, ACVR2B, ACVRL1, ADAM9, ADAMTS12, ADAMTS7, ANKRD1, ANXA1, APPL1, APPL2, ATF2, ATVR1, BAG4, BCAR1, BDNF, BLOC1S6, BMP10, BMP2,
BMP4, BMP5, BMP6, BMP7, BMP8A, BMPR1A, BMPR1B, BMPR2, CCN3, CDH5, CEP57, CHRD, CHURC1, CIB1, CLDN5, COL1A2, CORO1B, CPNE3, CRKL, CTNNB1, DAB2, DAB2IP, DDX5, DLL4, DLX5,
DNMT3A, DSTYK, DUSP22, DUSP3, EEF1A1, EGFR, EGR3, ERBB2, ERN1, FAM83G, FER, FERMT2, FGF1, FGF10, FGF16, FGF19, FGF2, FGF20, FGF22, FGF23, FGF3, FGF4, FGF6, FGF8, FGF9,
FGFR1, FGFR2, FGFR3, FGFR4, FGFRL1, FLRT1, FLRT2, FLRT3, FLT1, FLT4, FOS, FRS2, FRS3, FSHB, GAREM1, GAS1, GCNT2, GDF11, GDF2, GDF5, GDF6, HAP1, HAS2, HEYL, HGF,
HIVEP1, HSPB1, HTRA2, HYAL1, HYAL2, INPP5K, ITGB1BP1, ITGB5, JUN, KDR, KIDINS220, KL, LEFTY1, LGMN, LOC101751669, LOC121108244, LOC769000, MAP3K7, MAPK14, MAPK3, MAPKAPK2, MED1, MEF2C, MSTN, MSX1,
MTSS1L, MXRA5, MYO1C, NFIA, NFKBIZ, NGF, NKX2-5, NLK, NOG, NOS1, NOTCH1, NPR2, NR3C1, NR4A1, NRP1, NRP2, NTRK1, NTRK2, NTRK3, NUS1, PDCD4, PDCD5, PDE3A, PDE8A, PDGFRB,
PGF, PIK3CD, PLCG1, PRKD1, PTPN11, PTPN12, PTPRK, PXN, RAB14, RACK1, RGCC, RGMA, RPS6KB1, RUNX3, SCUBE1, SCUBE2, SCUBE3, SCX, SEMA6A, SFRP1, SHC1, SHCBP1, SHOC2, SIRT1, SLC39A5,
SLC4A7, SMAD10, SMAD2, SMAD3, SMAD4, SMAD5, SMAD6, SMAD9, SOSTDC1, SOX5, SOX6, SOX9, SPHK1, SPRY2, SRC, STAT3, STMN2, SYAP1, TBX2, TGFB1, TGFB2, TGFB3, TGFBR1, TGFBR2, TGFBR2L,
TLR4, TPR, TRIM71, TWF2, URI1, VEGFA, VEGFC, VEGFRKDRL, VIL1, WFIKKN1, WFIKKN2, WNT1, WNT2, WNT3A, WWOX, ZFHX3, ZFP36L2, ZFYVE27, ZFYVE9, ZMIZ1, ZPR1, ZYX

GO term: response to growth factor
Any process that results in a change in state or activity of a cell or an organism (in terms of movement, secretion, enzyme production, gene expression, etc.) as a result of a growth factor stimulus.
Identifier: GO:0070848
Synonyms: response to growth factor stimulus
Parent terms: is a response to endogenous stimulus
Child terms with annotated genes: response to hepatocyte growth factor (6); response to platelet-derived growth factor (8); response to epidermal growth factor (21); cellular response to growth factor stimulus (213); response to transforming growth factor beta (62); response to BMP (50); response to fibroblast growth factor (44); response to nerve growth factor (10)
